Drug targets in DrugBank (Homo sapiens), drug, status and target genes

Cyclopropyl-{4-[5-(3,4-Dichlorophenyl)-2-[(1-Methyl)-Piperidin]-4-Yl-3-Propyl-3h-Imidazol-4-Yl]-Pyrimidin-2-Yl}Amine (experimental): MAPK10
D-JNKI-1 (status not stated): MAPK10, MAPK9, MAPK8
Halicin (experimental): MAPK10
N-(3-cyano-4,5,6,7-tetrahydro-1-benzothien-2-yl)-2-fluorobenzamide (experimental): MAPK10
N-(tert-butyl)-4-[5-(pyridin-2-ylamino)quinolin-3-yl]benzenesulfonamide (experimental): MAPK10
N-cyclohexyl-4-imidazo[1,2-a]pyridin-3-yl-N-methylpyrimidin-2-amine (experimental): MAPK10
N-{2'-[(4-FLUOROPHENYL)AMINO]-4,4'-BIPYRIDIN-2-YL}-4-METHOXYCYCLOHEXANECARBOXAMIDE (experimental): MAPK10
NP-51 (status not stated): MAPK10, MAPK9, MAPK8
Pyrazolanthrone (experimental): MAPK10, MAPK9, MAPK8, TTK, MAPK8IP1
Tanzisertib (status not stated): MAPK10, MAPK9, MAPK8
CEP-1347 (status not stated): MAPK12
1-(2,6-Dichlorophenyl)-5-(2,4-Difluorophenyl)-7-Piperazin-1-Yl-3,4-Dihydroquinazolin-2(1h)-One (experimental): MAPK14
1-(2,6-Dichlorophenyl)-5-(2,4-Difluorophenyl)-7-Piperidin-4-Yl-3,4-Dihydroquinolin-2(1h)-One (experimental): MAPK14
1-(5-Tert-Butyl-2-Methyl-2h-Pyrazol-3-Yl)-3-(4-Chloro-Phenyl)-Urea (experimental): MAPK14
1-[1-(3-aminophenyl)-3-tert-butyl-1H-pyrazol-5-yl]-3-naphthalen-1-ylurea (experimental): MAPK14, SRC
2-(2,6-DIFLUOROPHENOXY)-N-(2-FLUOROPHENYL)-9-ISOPROPYL-9H-PURIN-8-AMINE (experimental): MAPK14
2-(ETHOXYMETHYL)-4-(4-FLUOROPHENYL)-3-[2-(2-HYDROXYPHENOXY)PYRIMIDIN-4-YL]ISOXAZOL-5(2H)-ONE (experimental): MAPK14
2-Chlorophenol (experimental): MAPK14
2-fluoro-4-[4-(4-fluorophenyl)-1H-pyrazol-3-yl]pyridine (experimental): MAPK14
3-(1-NAPHTHYLMETHOXY)PYRIDIN-2-AMINE (experimental): MAPK14
3-(2-CHLOROPHENYL)-1-(2-{[(1S)-2-HYDROXY-1,2-DIMETHYLPROPYL]AMINO}PYRIMIDIN-4-YL)-1-(4-METHOXYPHENYL)UREA (experimental): MAPK14
3-(4-Fluorophenyl)-1-Hydroxy-2-(Pyridin-4-Yl)-1h-Pyrrolo[3,2-B]Pyridine (experimental): MAPK14
3-(Benzyloxy)Pyridin-2-Amine (experimental): MAPK14, LTA4H
3-FLUORO-5-MORPHOLIN-4-YL-N-[1-(2-PYRIDIN-4-YLETHYL)-1H-INDOL-6-YL]BENZAMIDE (experimental): MAPK14
3-FLUORO-5-MORPHOLIN-4-YL-N-[3-(2-PYRIDIN-4-YLETHYL)-1H-INDOL-5-YL]BENZAMIDE (experimental): MAPK14
3-fluoro-N-1H-indol-5-yl-5-morpholin-4-ylbenzamide (experimental): MAPK14
4-(2-HYDROXYBENZYLAMINO)-N-(3-(4-FLUOROPHENOXY)PHENYL)PIPERIDINE-1-SULFONAMIDE (experimental): MAPK14
4-(4-FLUOROPHENYL)-1-CYCLOROPROPYLMETHYL-5-(4-PYRIDYL)-IMIDAZOLE (experimental): MAPK14
4-(Fluorophenyl)-1-Cyclopropylmethyl-5-(2-Amino-4-Pyrimidinyl)Imidazole (experimental): MAPK14
4-PHENOXY-N-(PYRIDIN-2-YLMETHYL)BENZAMIDE (experimental): MAPK14
4-[3-(4-FLUOROPHENYL)-1H-PYRAZOL-4-YL]PYRIDINE (experimental): MAPK14
4-[3-Methylsulfanylanilino]-6,7-Dimethoxyquinazoline (experimental): MAPK14
4-[5-(3-IODO-PHENYL)-2-(4-METHANESULFINYL-PHENYL)-1H-IMIDAZOL-4-YL]-PYRIDINE (experimental): MAPK14
4-[5-[2-(1-phenyl-ethylamino)-pyrimidin-4-yl]-1-methyl-4-(3-trifluoromethylphenyl)-1H-imidazol-2-yl]-piperidine (experimental): MAPK14
4-{4-[(5-hydroxy-2-methylphenyl)amino]quinolin-7-yl}-1,3-thiazole-2-carbaldehyde (experimental): MAPK14
6((S)-3-Benzylpiperazin-1-Yl)-3-(Naphthalen-2-Yl)-4-(Pyridin-4-Yl)Pyrazine (experimental): MAPK14
6-[4-(2-fluorophenyl)-1,3-oxazol-5-yl]-N-(1-methylethyl)-1,3-benzothiazol-2-amine (experimental): MAPK14
8-(2-CHLOROPHENYLAMINO)-2-(2,6-DIFLUOROPHENYLAMINO)-9-ETHYL-9H-PURINE-1,7-DIIUM (experimental): MAPK14
Dasatinib (approved): MAPK14, EPHB4, ABL2, LCK, PDGFRB, BTK, EPHA2, EPHA5, HSPA8, STAT5B, KIT, YES1, FGR, SRC, NR4A3, PPAT, ABL1, LYN, MAP3K20, BCR, FYN, CSK, FRK
Doramapimod (status not stated): MAPK14, HCK
